Organism: Homo sapiens
Source: Enrichr library Rummagene signatures
Set type: gene sets mined from supplementary tables of open-access papers
Resource: https://rummagene.com/

Labelled up (25):
- ZFP36L2 (ZFP36 like 2 zinc finger CCCH-type)
- UBE2T (ubiquitin conjugating enzyme E2 T)
- CDK5RAP2 (CDK5 regulatory subunit associated protein 2)
- RAPGEF5 (Rap guanine nucleotide exchange factor 5)
- CCNI (cyclin I)
- CENPC (centromere protein C)
- UBE2W (ubiquitin conjugating enzyme E2 W)
- KIFC1 (kinesin family member C1)
- CDC37L1 (cell division cycle 37 like 1, HSP90 cochaperone)
- MYO10 (myosin X)
- CDC27 (cell division cycle 27)
- CCND3 (cyclin D3)
- PDCL (phosducin like)
- CDK9 (cyclin dependent kinase 9)
- CDKL4 (cyclin dependent kinase like 4)
- TUBB2B (tubulin beta 2B class IIb)
- PPP3CB (protein phosphatase 3 catalytic subunit beta)
- MYH9 (myosin heavy chain 9)
- SEPTIN6 (septin 6)
- UBE2A (ubiquitin conjugating enzyme E2 A)
- PRKACA (protein kinase cAMP-activated catalytic subunit alpha)
- RASGEF1B (RasGEF domain family member 1B)
- CCNO (cyclin O)
- ZFP36L1 (ZFP36 like 1 zinc finger CCCH-type)
- DIS3L (DIS3 like exosome 3'-5' exoribonuclease)

Gene list: PMC3564263-msb201265-s7.xls-Up-regulated genes-Mitosis
Study: PMC3564263
